Organism: Rattus norvegicus
Source: Gene Ontology annotations
Aspect: biological process
Evidence codes: ISO sequence orthology; ISS sequence or structural similarity

Genes annotated directly (2):
- Cops9 (COP9 signalosome subunit 9): involved in, ISO
- Dcun1d3: involved in, ISS; ISO

GO term: negative regulation of protein neddylation
Any process that stops, prevents or reduces the frequency, rate or extent of protein neddylation.
Identifier: GO:2000435
Synonyms: negative regulation of RUB1-protein conjugation
Parent terms: is a negative regulation of protein modification by small protein conjugation or removal; is a regulation of protein neddylation
Regulates: negatively regulates protein neddylation
